Organism: Homo sapiens
Source: Probes & Drugs

Targets (6):
- SMN1 (survival of motor neuron 1, telomeric): biochemical pActivity 5.2
- HRH3 (histamine receptor H3): agonist; biochemical pActivity 9.1; cellular pActivity 9.1
- HRH4 (histamine receptor H4): biochemical pActivity 6.6; cellular pActivity 6.32
- FBXO3 (F-box protein 3): biochemical pActivity 4.6
- MAPT (microtubule associated protein tau): biochemical pActivity 4.35
- CYP3A4 (cytochrome P450 family 3 subfamily A member 4): biochemical pActivity 5.4

Compound: IMMETHRIDINE
